Organism: Danio rerio
Source: FishEnrichr library Phenotype GeneRIF Predicted zscore
Set type: genes predicted for the term from their co-expression with genes already linked to it

Genes (104):
akap12b, alcamb, apela, arf1, bmp2b, bms1, cdkn1ca, cdx1a, cdx4, cemip2, cers2b, chrd, crabp2b, csad, cyp26a1, cyp2aa9, dkk1b, dld, dlx3b, e2f7, efnb2b, elavl1a, ewsr1a, fbl, fgf10b,
fgf24, fgf3, fgf4, fgfr1a, foxa2, foxa3, foxi1, frem1b, fzd7a, fzd7b, gar1, gata5, gata6, gfi1aa, gli2a, gpc4, greb1, grhl1, gsc, gspt1l, has2, her1, her8a, hes3, hes6,
hmcn2, hoxb1a, hspb1, igf2bp1, irx7, ism1, jupa, krt8, lama1, lamb1a, lft1, lft2, lig3, meox1, metap2b, msgn1, mttp, myf5, nkx2.7, nog1, nom1, nucleolin, olig4, otol1a, otx2a,
pcsk5a, pes1, prickle1a, rax, rbm24a, rbmx, ripply1, s100s, sae1, sec31a, sfrp1a, slc17a8, smarca4a, smo, snai1a, snai1b, sox21a, sox32, ssrp1a, tbx16l, tbxta, tmc2a, tp63, vangl2, wnt3a,
wnt5b, yap1, ybx1, znfl1

Gene set: ectodermal placode development
